GO term: deSUMOylase activity
Species: Escherichia coli K-12
Database: Gene Ontology annotations
Description: An thiol-dependent isopeptidase activity that cleaves SUMO from a target protein to which it is conjugated.
Identifier: GO:0016929
Synonyms: SUMO-specific isopeptidase activity; SUMO-specific protease activity
Parent terms: is a cysteine-type peptidase activity; is a ubiquitin-like protein peptidase activity
Aspect: molecular function
Evidence codes: IBA biological aspect of ancestor

Genes annotated directly (1):
- elaD (protease ElaD): enables, IBA
